microRNA set: Highly expressed in Lipocyte
Species: Homo sapiens
Database: miEAA, Cellular miRNAome Highly expressed mature

microRNAs (12):
hsa-miR-99b-5p, hsa-miR-26a-5p, hsa-miR-27a-3p, hsa-let-7f-5p, hsa-let-7a-5p, hsa-miR-21-5p, hsa-miR-127-3p, hsa-miR-10a-5p, hsa-miR-92a-3p, hsa-miR-100-5p, hsa-miR-22-3p, hsa-miR-143-3p
